Organism: Homo sapiens
Source: miEAA, miRWalk Diseases mature

microRNAs (94):
hsa-miR-140-5p hsa-miR-31-3p hsa-miR-632 hsa-miR-223-3p hsa-miR-150-5p hsa-miR-200b-3p hsa-miR-196a-5p hsa-miR-146a-5p hsa-miR-451a hsa-miR-486-5p hsa-miR-151a-5p hsa-miR-520c-3p hsa-miR-193b-3p hsa-miR-409-3p hsa-miR-9-5p hsa-miR-125a-5p hsa-miR-125b-5p hsa-miR-26a-5p hsa-miR-499b-5p hsa-miR-338-5p hsa-miR-29b-3p hsa-miR-153-3p hsa-miR-497-5p hsa-miR-155-5p hsa-miR-222-3p
hsa-miR-34c-5p hsa-miR-1258 hsa-miR-532-5p hsa-miR-372-3p hsa-miR-122-5p hsa-miR-335-5p hsa-miR-34a-5p hsa-miR-182-5p hsa-miR-144-3p hsa-miR-148a-3p hsa-miR-107 hsa-miR-339-5p hsa-miR-200c-3p hsa-miR-143-3p hsa-miR-101-3p hsa-miR-374a-5p hsa-miR-16-5p hsa-let-7a-5p hsa-miR-23a-3p hsa-miR-17-5p hsa-miR-26b-5p hsa-miR-103a-3p hsa-miR-516b-3p hsa-miR-138-5p hsa-miR-10a-5p
hsa-miR-211-5p hsa-miR-326 hsa-miR-16-2-3p hsa-miR-210-3p hsa-miR-494-3p hsa-miR-324-5p hsa-miR-196b-5p hsa-miR-154-5p hsa-miR-145-5p hsa-miR-204-5p hsa-miR-200a-3p hsa-miR-224-5p hsa-miR-205-5p hsa-miR-23b-3p hsa-miR-661 hsa-miR-194-5p hsa-miR-516a-5p hsa-miR-320a-3p hsa-miR-199b-5p hsa-miR-516a-3p hsa-miR-29a-3p hsa-miR-29c-3p hsa-miR-197-3p hsa-miR-217-5p hsa-miR-299-5p
hsa-miR-216a-5p hsa-miR-30d-5p hsa-miR-199a-5p hsa-miR-183-5p hsa-miR-499a-5p hsa-miR-34b-3p hsa-miR-545-3p hsa-miR-21-5p hsa-miR-650 hsa-miR-519c-3p hsa-miR-429 hsa-miR-10b-5p hsa-miR-141-3p hsa-miR-610 hsa-miR-124-3p hsa-miR-31-5p hsa-miR-20a-5p hsa-miR-373-3p hsa-miR-370-3p

microRNA set: Neoplasm Metastasis
